protein kinase activity (GO:0004672)
Drosophila melanogaster, FlyEnrichr library GO Molecular Function 2018

Set type: genes annotated to a Gene Ontology molecular function

Genes (139):
- IKKbeta (I-kappaB kinase beta)
- wit (wishful thinking)
- Akt (Akt kinase)
- tub (tube)
- CG7156 (uncharacterized protein)
- Doa (Darkener of apricot)
- KP78a (KP78a)
- Lkb1 (Lkb1 kinase)
- Erk7 (Extracellularly regulated kinase 7)
- Mos (Mos oncogene)
- CkIIalpha (casein kinase IIalpha)
- sti (sticky)
- Sik3 (Salt-inducible kinase 3)
- Mekk1 (Mekk1)
- Shark (SH2 ankyrin repeat kinase)
- Abl (Abl tyrosine kinase)
- CG3631 (uncharacterized protein)
- Nrk (Neurospecific receptor kinase)
- gish (gilgamesh)
- BubR1 (Bub1-related kinase)
- CG4839 (uncharacterized protein)
- CG10702 (uncharacterized protein)
- lic (licorne)
- babo (baboon)
- Pvr (PDGF- and VEGF-receptor related)
- Pdk1 (Phosphoinositide-dependent kinase 1)
- Snrk (SNF related kinase)
- Pdk (Pyruvate dehydrogenase kinase)
- Ack (Activated Cdc42 kinase)
- cdi (center divider)
- Myt1 (Myt1)
- MAPk-Ak2 (MAP kinase activated protein-kinase-2)
- RIOK1 (RIO kinase 1)
- sax (saxophone)
- meng (meng-po)
- Pkc53E (Protein C kinase 53E)
- S6k (Ribosomal protein S6 kinase)
- tefu (telomere fusion)
- rl (rolled)
- hep (hemipterous)
- par-1 (par-1)
- CG8565 (uncharacterized protein)
- CycB3 (Cyclin B3)
- bsk (basket)
- wnd (wallenda)
- GckIII (Germinal centre kinase III)
- Prp4k (Pre-mRNA processing factor 4 kinase)
- for (foraging)
- sgg (shaggy)
- Vps15 (Vacuolar protein sorting 15)
- ball (ballchen)
- fj (four-jointed)
- htl (heartless)
- Src64B (Src oncogene at 64B)
- p38b (p38b MAP kinase)
- Fak (Focal adhesion kinase)
- Ssl (Suppressor of Stellate-like)
- Pkcdelta (Protein kinase C delta)
- Hipk (Homeodomain interacting protein kinase)
- nonC (no-on-and-no-off transient C)
- mnb (minibrain)
- bt (bent)
- Raf (Raf oncogene)
- grp (grapes)
- Haspin (haspin)
- Pask (PAS kinase)
- IKKepsilon (I-kappaB kinase epsilon)
- Sik2 (Salt-inducible kinase 2)
- nmo (nemo)
- Pkg21D (Protein kinase, cGMP-dependent at 21D)
- Drl-2 (Derailed 2)
- tkv (thickveins)
- Nak (Numb-associated kinase)
- Eip63E (Ecdysone-induced protein 63E)
- CG2577 (uncharacterized protein)
- fray (frayed)
- inaC (inactivation no afterpotential C)
- niki (nimA-like kinase)
- Wnk (Wnk kinase)
- Eph (Eph receptor tyrosine kinase)
- Cad96Ca (Cadherin 96Ca)
- sff (sugar-free frosting)
- Pkc98E (Protein C kinase 98E)
- bsd (back seat driver)
- KP78b (KP78b)
- Tak1 (TGF-beta activated kinase 1)
- CG6800 (uncharacterized protein)
- Dsor1 (Downstream of raf1)
- CG10177 (uncharacterized protein)
- Slob (Slowpoke binding protein)
- Coq8 (Coenzyme Q8)
- CG1227 (uncharacterized protein)
- Cdc2rk (Cdc2-related kinase)
- CG7094 (uncharacterized protein)
- CG9962 (uncharacterized protein)
- otk (off-track)
- hppy (happyhour)
- Aduk (Another Drosophila Unc-51-like kinase)
- fu (fused)
- Tlk (Tousled-like kinase)
- Ask1 (Apoptotic signal-regulating kinase 1)
- Pak (p21-activated kinase)
- ksr (kinase suppressor of ras)
- Pak3 (Pak3)
- RIOK2 (RIO kinase 2)
- CG4945 (uncharacterized protein)
- AMPKalpha (AMP-activated protein kinase alpha subunit)
- Tie (Tie-like receptor tyrosine kinase)
- PEK (pancreatic eIF-2alpha kinase)
- png (pan gu)
- CG4629 (uncharacterized protein)
- CG17698 (uncharacterized protein)
- Lk6 (Lk6 kinase)
- slpr (slipper)
- CaMKII (Calcium/calmodulin-dependent protein kinase II)
- CaMKI (Calcium/calmodulin-dependent protein kinase I)
- put (punt)
- Ack-like (Activated Cdc42 kinase-like)
- Cdc7 (Cdc7 kinase)
- p38a (p38a MAP kinase)
- Egfr (Epidermal growth factor receptor)
- btl (breathless)
- CG3277 (uncharacterized protein)
- S6KL (S6 Kinase Like)
- Pk34A (Protein kinase at 34A)
- sev (sevenless)
- CkIalpha (Casein kinase Ialpha)
- SRPK (SR Protein Kinase)
- aux (auxilin)
- Strn-Mlck (Stretchin-Mlck)
- Lrrk (Leucine-rich repeat kinase)
- Atg1 (Autophagy-related 1)
- CG12147 (uncharacterized protein)
- pll (pelle)
- Btk (Bruton tyrosine kinase)
- hop (hopscotch)
- Tssk (Testis-specific serine/threonine kinase)
- hpo (hippo)
- Ret (Ret oncogene)
